Phenotype: chemical compound accumulation: increased (phosphatidic acid)
Species: Saccharomyces cerevisiae S288C
Database: Saccharomyces Genome Database phenotype annotations
Parent terms: is a chemical compound accumulation: increased

Genes whose perturbation gives this phenotype (6):
- DDL1 (putative carboxylic ester hydrolase): null, classical genetics, aerobic conditions, increased PA levels in the null mutant cultured under aerobic conditions PMID:39038656
- DGK1 (diacylglycerol kinase): overexpression, classical genetics PMID:32058036
- LDH1 (triacylglycerol lipase): null, classical genetics, cells grown on media containing oleic acid as the sole carbo, excess accumulation of polar lipids PMID:21478434
- OLE1 (stearoyl-CoA 9-desaturase): conditional, classical genetics, ~10-fold increase in PA, and ~18-fold increase in the ole1-S221F mga2-Δ double mutant PMID:41060802
- TAM41 (putative phosphatidate cytidylyltransferase): null, classical genetics, increased mitochondrial accumulation of phosphatidic acid PMID:23042293
- UPS1 (Ups1p): null, classical genetics, increased mitochondrial accumulation of phosphatidic acid PMID:23042293
